Organism: Homo sapiens
Source: ChEA3 tissue library, breast
Content: genes co-expressed with the factor in samples of this tissue

Co-expressed genes (300):
BRD9P2, RND2, RP4-592A1.4, SSX7, FGD5P1, AC011233.2, MTND1P36, AC016991.1, RP11-432M8.3, MTND4LP2, ARL2BPP2, SSX9P, RP11-481A20.8, MTND3P17, RP11-335E8.1, OR52B4, RP11-323A7.1, ZNF114P1, UQCRFS1P3, OR7E160P, MTND2P11, RP11-88E18.1, RPL7AP72, GOLGA6L4, RP11-593F5.1,
RP11-376N17.4, RP5-1118D24.2, RARRES2P3, IGLJCOR18, GNG5P3, MTCO2P17, TBC1D3JP, MTCO3P17, H2AB1, RP11-795A2.2, OR14J1, RP11-677M14.6, RP11-1137G4.5, TAS2R39, MED15P4, CNN2P12, RPS2P39, RPL7AP12, RP4-592A1.2, OR4F6, HAPLN4, CTC-344H19.6, MTND4LP17, RAF1P1, TRAV24,
NAMPTP2, DCANP1, MT3, OR7E89P, ZSWIM5P1, TRGV6, CTB-14A14.2, ANKRD20A18P, SOX5P1, RP11-274M17.2, SOCS5P4, SNX18P2, RPL23AP96, BCOR, C1orf146, KB-1572G7.5, OR7E161P, AC017079.4, CTB-186H2.2, MTCO1P54, OR1S1, ZBED1P1, GOLGA6L3P, DBET, MOGAT1,
ZNF74, METTL24, RP11-241I20.4, VDAC2P4, FAM166AP3, YWHAEP7, RP11-432M8.16, RP13-93L13.1, RP4-778K6.1, CTC-571O20.1, TRAV25, NR6A1, TMEM207, HLA-U, TET1P1, AC011431.1, DPY19L1P1, OR5AC1, PRR35, IL36G, DYNC1I2P1, YWHAQP5, MTATP6P17, UBE2Q2P6, MED15P8,
RP1-300I2.2, ZNF7, RP11-288E14.2, LSM3P5, RP11-432M8.2, RBPJP5, BCAS2P3, MTND1P29, KRTAP19-8, SLC18A3, TBC1D3P1, PLA2G12AP2, OR2T33, SPDYE2B, ALG1L11P, AP000648.6, RP11-435I10.4, ATCAY, RP11-72K17.1, RP11-341D18.5, AC243790.1, WASF5P, RPEP6, ARHGAP42P3, RP11-467I20.4,
CTD-2302E22.1, RP11-760D2.4, RP11-822E23.3, RPL23AP20, VDAC1P9, SLC29A4P2, WEE2, OACYLP, OR2B4P, SFTPA2, HSD3B2, OR52Q1P, KRTAP1-3, RP11-7F18.1, RP11-56M3.1, FAM24A, FTOP1, SVOP, MTND2P26, DGKD, H2AC3P, BEND7P1, PNPLA3, ARID3B, MILR1,
RP11-229P13.2, CADPS, HNRNPA1P5, RP11-754I20.3, KRT76, RPS3AP17, AC002486.3, CORO2A, OR7E117P, OR7E87P, CHAT, RP11-97I14.1, C10orf105, VN1R48P, EML6, PLCE1, NEGR1, RP4-682E18.1, DUOX2, RPL13P6, NCF1, DUX4L31, TAS2R2, CTB-50E14.5, GOLGA6L9,
RP11-510M2.4, RPL31P56, IL22RA2, RP4-607J2.1, PDCD5P2, TM4SF19, RP11-1137G4.4, AC098614.1, RP11-232D9.2, ZNF26, RP11-677M14.5, RP11-466C23.5, TIFAB, MYH13, GTF2IP13, SLC25A5P3, KRTAP10-8, WIPF3, PPARA, CTB-60B18.10, AC008155.1, OR13I1P, PIP5K1P1, FAM216A, DUX4L33,
ZFP91-CNTF, CRX, KCNS1, DRICH1, ELSPBP1, MTND5P15, HNRNPA1P54, C16orf82, FOXD4L4, CTD-2666L21.3, ME2, TTC28, RP11-694O4.1, PSG3, CTD-2192J16.22, RP11-424E7.6, GEMIN8P2, AL662852.1, AL929561.1, BX248413.1, CR388407.1, CR547123.1, CR933783.1, FOXP1, BTF3P8,
LMOD3, NTNG1, LIPT1, PHKG1, ASB15, UBE2W, AGO3, CDH9, RP11-680G24.4, PCMTD1P1, TAS1R1, SLC2A4, RP11-356M20.2, NETO1, RNF168, RP3-509I19.6, AC009237.10, RP11-3K16.1, RP4-803A2.2, RPS2P55, RPS23P3, RP11-597M17.3, PCDHGA10, FAM174A, MLLT3,
NUTM2F, SHOX, WIPF2, TPH1, RPS26P45, BICDL1, SLC16A11, DNM1P46, OR1F2P, UBE2CP2, RP11-483E23.2, PPP1R26P4, CERK, MAN1A2P1, CHRNA4, GTF2H5, YIPF4, PRKAR2A, DDX6P1, QTRT2, ZNF546, NUDT19, OR52W1, ZNF333, ZNF879,
PCDHGB6, AGXT2, RP11-864I4.1, FAM107A, AC013470.8, RP11-767C6.1, ZC3H8, SLC36A2, CCNI2, MAN1C1, SUMO2P2, RP11-710M11.1, RP11-154D6.2, GPR62, AC006335.2, OR4E2, TDRD10, KCNJ16, NCF1B, FGF12, VWA3A, RPS19P1, CTD-2233C11.3, VTI1BP1, METTL8P1

Transcription factor: TFDP2 (transcription factor Dp-2)
